Disease: immunodeficiency 53
Species: Rattus norvegicus
Database: Rat Genome Database disease ontology annotations
Description: A combined T cell and B cell immunodeficiency characterized by recurrent upper and lower respiratory infections, increase in the CD4+ T cell to CD8+ T cell ratio, impaired T-cell proliferative responses to multiple antigens, and impaired ability to produce specific immunoglobulins that has material basis in homozygous or compound heterozygous mutation in the RELB gene on chromosome 19q13.32.
Identifier: DOID:0111992
Synonyms: IMD53
Parent terms: is a autosomal recessive disease; is a combined T cell and B cell immunodeficiency
Evidence codes: ISO sequence orthology

Genes annotated directly (1):
- Relb (RELB proto-oncogene, NF-kB subunit): ISO from OMIM; ISO from ClinVar PMID:25741868
